GO term: RNA import into nucleus
Species: Rattus norvegicus
Database: Gene Ontology annotations
Description: The import of RNA from the cytoplasm to the nucleus.
Identifier: GO:0006404
Synonyms: RNA import into cell nucleus; RNA transport from cytoplasm to nucleus; RNA-nucleus import
Parent terms: is a RNA transport; is a import into nucleus
Child terms with annotated genes: snRNA import into nucleus (2)
Aspect: biological process
Evidence codes: ISO sequence orthology; ISS sequence or structural similarity

Genes annotated directly (3):
- Kpnb1 (karyopherin subunit beta 1): involved in, ISO
- Snupn (snurportin 1): involved in, ISS; ISO
- Tpr (translocated promoter region, nuclear basket protein): involved in, ISS; ISO

Further genes annotated to more specific terms (1):
- Ran (RAN, member RAS oncogene family)
